uterine fibroid
Caenorhabditis elegans, Alliance of Genome Resources disease annotations

An uterine benign neoplasm derived from the smooth muscle layer of the uterus.

Identifier: DOID:13223
Synonyms: leiomyoma of corpus uteri; plexiform leiomyoma; UL; uterine fibroids; uterine leiomyoma; uterus fibroma
Parent terms: is a fibroma; is a uterine benign neoplasm; is a leiomyoma
Child terms with annotated genes: uterus interstitial leiomyoma (1)
Evidence codes: IEA electronic annotation

Associated genes (8):
- adah-1 (adenosine deaminase): implicated via orthology, IEA based on ADA (Hsa)
- dapk-1 (Death-associated protein kinase dapk-1;non-specific serine/threonine protein kinase): implicated via orthology, IEA based on DAPK1 (Hsa)
- emb-9 (Collagen alpha-1(IV) chain): marker via orthology, IEA based on COL4A1 (Hsa)
- gst-10 (Glutathione S-transferase P 10;glutathione transferase): implicated via orthology, IEA based on GSTM5 (Hsa)
- gst-23 (Glutathione S-transferase): implicated via orthology, IEA based on GSTM5 (Hsa)
- let-2 (Collagen alpha-2(IV) chain): marker via orthology, IEA based on COL4A2 (Hsa)
- rig-5 (Ig-like domain-containing protein): marker via orthology, IEA based on NTM (Hsa)
- unc-82 (Protein kinase domain-containing protein): implicated via orthology, IEA based on NUAK1 (Hsa)

Further genes annotated to more specific terms (1):
- ced-9 (Apoptosis regulator ced-9)
